Organism: Danio rerio
Source: ZFIN single-gene phenotypes, by affected structure or process
Aspect: biological process

Genes whose perturbation gives this phenotype (1):
- apc (APC regulator of WNT signaling pathway): (disrupted) apc<zf134/zf134> ZDB-PUB-090429-13

Phenotype: midbrain-hindbrain boundary maturation
A developmental process, independent of morphogenetic (shape) change, that is required for the midbrain-hindbrain boundary to attain its fully functional state. The midbrain-hindbrain domain of the embryonic brain is comprised of the mesencephalic vesicle and the first rhombencephalic vesicle at early somitogenesis stages. An organizing center at the boundary patterns the midbrain and hindbrain primordia of the neural plate.
Identifier: GO:0021732
Parent terms: is a anatomical structure maturation; part of midbrain-hindbrain boundary development
